Organism: Homo sapiens
Source: Harmonizome dataset PFOCR Pathway Figure Associations 2023
Set type: pathway

Genes (7):
CA1, CA3, EGF, HRAS, PSD, RGS14, RIC8A

Set: PMC3200485__F2
RGS14 at the interface of hippocampal signaling and synaptic plasticity (Pathway Figure Optical Character Recognition, )
Study: PMC3200485
Link: https://pfocr.wikipathways.org/figures/PMC3200485__F2.html
